Organism: Homo sapiens
Source: miEAA, NPInter mature

microRNAs (28):
hsa-miR-200a-5p, hsa-miR-16-1-3p, hsa-miR-33b-3p, hsa-miR-199a-5p, hsa-miR-374c-5p, hsa-miR-4262, hsa-miR-217-5p, hsa-miR-369-3p, hsa-miR-200c-3p, hsa-miR-655-3p, hsa-miR-195-3p, hsa-miR-429, hsa-miR-33a-3p, hsa-miR-28-3p, hsa-miR-200b-5p, hsa-miR-130b-3p, hsa-miR-154-3p, hsa-miR-181b-3p, hsa-miR-199b-5p, hsa-miR-141-3p, hsa-miR-487a-3p, hsa-miR-130a-3p, hsa-miR-424-5p, hsa-miR-5688, hsa-miR-15b-5p,
hsa-miR-495-3p, hsa-miR-193b-3p, hsa-miR-3129-5p

microRNA set: NONHSAG051809
